# Neuritis

Organism: Homo sapiens
Source: Enrichr library DisGeNET
Set type: genes associated with a disease
Resource: https://www.disgenet.org

Genes (13):
AIF1, ALKBH1, APP, AQP4, BRI3, CX3CR1, GAB2, IFNG, IL23A, MBP, NGF, NUP214, TARDBP
